Organism: Sus scrofa
Source: Gene Ontology annotations
Aspect: biological process
Evidence codes: IEA electronic annotation

Genes annotated directly (1):
- CD84 (CD84 molecule): involved in, IEA

Further genes annotated to more specific terms (3):
ENPP3, FER, PTPN6

GO term: negative regulation of mast cell activation
Any process that stops, prevents, or reduces the frequency, rate, or extent of mast cell activation.
Identifier: GO:0033004
Parent terms: is a negative regulation of leukocyte activation; is a regulation of mast cell activation
Regulates: negatively regulates mast cell activation
Child terms with annotated genes: negative regulation of mast cell activation involved in immune response (3)
